ZC3H11A_MEL cell line_mm9_1
Mus musculus (genes given as human orthologs), Harmonizome dataset ENCODE Transcription Factor Binding Site Profiles

Set type: transcription factor binding site profile
Association: gene-transcription factor binding site profile associations by binding of transcription factor near transcription start site of gene in cell line
Measurement: transcription factor DNA-binding by ChIP-seq

Genes (557):
ABLIM3, ABTB2, ACBD4, ACHE, ACSS2, ADAM5, ADAMTS6, ADCY7, ADRA2A, ADRA2B, AGO2, AHCYL1, AIPL1, AKR1E2, ALDH5A1, ALOX12P2, ALS2, AMH, AMN, ANKRD2, ANKRD39, ANKRD6, ANTXR1, AP1M2, APEH,
APMAP, APOB, ARID3A, ARL1, ARMC8, ARMC9, ARRB2, ARRDC3, ASB16, ASB4, ASGR1, ASIC1, ASIC5, ATG101, ATG13, ATL1, ATP6V1G2, ATP7A, ATP8B1, B3GNT8, B4GALT7, BASP1, BCAS2, BCL2L1, BDH2,
BEST1, BRPF1, C11orf86, C17orf78, C1QA, C1R, C1RL, C4orf36, C4orf51, CABYR, CALM1, CAND2, CAPN8, CARHSP1, CASKIN2, CASTOR1, CATSPERZ, CBLC, CCDC110, CCDC42, CCDC73, CCDC83, CCDC88C, CCDC9B, CCIN,
CCR4, CD276, CD7, CDC42BPG, CDH12, CDH23, CDH24, CDIP1, CDK9, CEACAM1, CEBPD, CEP164, CEP44, CEP70, CFD, CHADL, CHD9, CHRM5, CHTOP, CIDEB, CIPC, CLEC18A, CLEC4D, CLU, CMSS1,
CNMD, CNNM2, COL12A1, COL1A2, COL9A2, COMMD7, COMTD1, COPRS, COQ2, COX17, COX6A1, COX6A2, CPLX2, CPT1A, CRB2, CSDC2, CSF3, CSHL1, CSMD3, CST6, CTHRC1, CTNNB1, CTU2, CXCL3, CXCR1,
CYBRD1, CYP1A1, CYP21A2, CYP2W1, DAZL, DCLRE1A, DDR1, DDX24, DDX51, DENND2B, DGCR6, DHRS1, DHRS3, DHX57, DHX58, DIP2B, DIPK1A, DKK4, DLX2, DNAJB5, DNAJC27, DNMT3B, DOP1B, DPY19L1, DRC12,
DUSP23, DUSP3, DYNLT5, EEF2, EFNA1, EFNB1, EGLN3, EGR2, EIF2B5, ELF3, ELOVL4, EML2, EPHB1, EPHB3, EPHB6, EPM2A, EPPIN, ERAP1, ERCC1, ERICH6B, ESR2, ETV4, ETV5, FAAP20, FADD,
FAM161A, FAM220A, FAM50B, FBXL22, FBXO43, FBXO8, FERRY3, FES, FFAR1, FGF7, FHOD3, FIMP1, FJX1, FLACC1, FOXS1, FUT7, FXYD3, FYB2, GADD45A, GADD45B, GAREM1, GARS1, GASK1B, GDF5, GFI1B,
GGNBP2, GGT7, GIMAP3P, GJC2, GLOD5, GLYCTK, GNA14, GNAI3, GNPDA1, GOLGA5, GPR107, GPRC5B, GPX8, GRIK4, GRK2, GRPEL1, GUCY1B2, GYPA, H4C3, HAPLN2, HARBI1, HCAR1, HCRTR1, HGFAC, HK1,
HOOK2, HOXC5, HSD17B14, HSD17B6, HTR1A, IDNK, IFITM3, IGFBP4, IRAG1, IRS2, ISCU, ITGB6, JAGN1, KCNG3, KCNH1, KCNK13, KCNK4, KIAA0586, KIF26A, KIF26B, KIFC2, KIFC3, KLHDC10, KLHDC9, KLHL24,
LACTBL1, LGR6, LIF, LLGL1, LMOD3, LOC100505767, LRRC15, LRRC3C, LRRC4C, LRRC66, LRRN3, LSMEM1, LTB4R2, LTBP1, LTBP4, LYRM7, LYZL6, MAD2L1, MAP4K5, MAPK9, MAPKAPK3, MAT2B, MATCAP1, MC3R, MC5R,
MEAK7, MEG3, MEGF8, MELTF, MEMO1, METAP1D, MEX3B, MGAT5, MGAT5B, MICAL2, MICAL3, MIR1199, MIR129-1, MIR143, MIR145, MIR2861, MIR3065, MIR330, MIR338, MIR3960, MIR449C, MIR499A, MIR615, MLLT3, MMP17,
MORN2, MRPL16, MRPL53, MSANTD1, MST1R, MTERF1, MTNR1A, MTTP, MTX1, MXD1, MYC, MYO7A, MYOG, MYOZ1, NAGPA, NCAM2, NFIL3, NFKBIL1, NHEJ1, NHERF1, NHLRC2, NHP2, NIPAL1, NME8, NOC4L,
NOP9, NPDC1, NPFF, NPR2, NR1H3, NSFL1C, NT5C1A, NTN5, NUCKS1, NUP160, OCM, OPRD1, OR2AG2, OR51M1, OTOS, OXT, P2RX1, P2RY13, PARM1, PCDHB11, PCDHGB3, PCSK1N, PDE12, PDXP, PDZD9,
PEAR1, PENK, PEX10, PEX26, PGM3, PHLDA1, PHYKPL, PIGV, PIGZ, PINK1, PITPNM1, PLBD2, PLCD3, PLCL1, PLEC, PLEKHB1, PLEKHO2, PLXNA1, PLXNA2, PMM1, POLA2, POLQ, POU2F2, PPDPF, PPFIA4,
PPM1J, PPM1N, PPP1R37, PPP6R2, PPY, PRND, PRODH2, PRRC2A, PRSS56, PRSS57, PSMC3, PTGER3, PTGR1, PTK2B, PTPRE, PTPRF, PXN, PYROXD1, QTRT1, RAB11FIP4, RAB27A, RAB37, RAD51AP1, RAD51D, RAMP1,
RAPGEF3, RASD1, RASGEF1A, RASGEF1C, RASSF5, RBAK, RBM28, RBM4B, RDH11, REC114, RGS9, RHOF, RIPOR3, RNF126, RNF166, RNF215, RNF43, RTL9, RTN2, RUBCNL, RWDD2A, RXFP3, RYR1, S100A7A, S1PR1,
SAA3P, SAMD9L, SCARA5, SCGB1C1, SCN2B, SEC14L5, SELENOM, SELL, SETD1A, SETMAR, SFSWAP, SH3KBP1, SLC12A3, SLC16A11, SLC2A4, SLC36A1, SLC43A2, SLC4A9, SLC52A3, SLC6A4, SLC6A8, SLCO2B1, SLFN12, SLITRK5, SLITRK6,
SLX9, SMARCE1, SNORC, SNRNP35, SOCS1, SOCS2, SORT1, SOST, SOX6, SPATA20, SPEF2, SPHK1, SPNS1, SPRY1, SSBP4, STAG1, STAG2, STAT6, STOX1, STRA8, SUDS3, SUOX, SYNPO2, SYT8, TAFA2,
TANGO2, TBC1D14, TBC1D21, TBC1D7, TBC1D9B, TBCC, TEKT4, TELO2, TESK1, TESK2, TGFB1I1, TGFB3, TGFBR1, THBS3, TIMCC, TIMM22, TIMM9, TM4SF5, TMCC2, TMED2, TMEM102, TMEM14A, TMEM158, TMEM176A, TMEM176B,
TMEM191C, TMEM220, TMEM247, TMEM270, TMEM278, TMEM42, TMEM50B, TMEM82, TMEM95, TMPRSS9, TNNI3, TNNT3, TOMM40L, TRA2B, TRAF5, TRAPPC3, TRAPPC3L, TREM1, TRIM69, TRMT10A, TRPM5, TSC22D3, TSEN54, TSHR, TSPAN1,
TWSG1, UGCG, UPK1A, UPK2, URAD, USH1G, USP2, USP50, VAV2, VGLL4, VMO1, WDR18, WFDC12, WFDC2, WNT7B, XIST, YBX2, YJU2, YPEL1, YPEL2, ZAR1L, ZC2HC1C, ZFAT, ZFP36L2, ZFTRAF1,
ZNF251, ZNF639, ZNF652, ZNRF1, ZPBP, ZPBP2, ZYX
